Organism: Drosophila melanogaster
Source: Gene Ontology annotations
Aspect: biological process
Evidence codes: IBA biological aspect of ancestor; IEA electronic annotation

Genes annotated directly (2):
- rnh1 (ribonuclease H1): involved in, IBA
- Fen1 (Flap endonuclease 1): involved in, IEA

GO term: DNA replication, removal of RNA primer
Removal of the Okazaki RNA primer from the lagging strand of replicating DNA, by a combination of the actions of DNA polymerase, DNA helicase and an endonuclease.
Identifier: GO:0043137
Synonyms: Okazaki initiator RNA removal
Parent terms: is a RNA catabolic process; part of DNA replication
